Organism: Homo sapiens
Source: Harmonizome dataset DisGeNET Gene-Disease Associations
Set type: disease
Association: gene-disease associations curated from genetic association studies
Measurement: genetic association by data aggregation from genome-wide association and other genetic association studies

Genes (11):
- ABCA1 (ATP binding cassette subfamily A member 1)
- ABCG2 (ATP binding cassette subfamily G member 2 (JR blood group))
- ABCG5 (ATP binding cassette subfamily G member 5)
- ABCG8 (ATP binding cassette subfamily G member 8)
- APOB (apolipoprotein B)
- CNBP (CCHC-type zinc finger nucleic acid binding protein)
- HMGCR (3-hydroxy-3-methylglutaryl-CoA reductase)
- NPC1L1 (NPC1 like intracellular cholesterol transporter 1)
- PCSK9 (proprotein convertase subtilisin/kexin type 9)
- SREBF1 (sterol regulatory element binding transcription factor 1)
- SREBF2 (sterol regulatory element binding transcription factor 2)

Gene set: Sitosterolemia
Link: https://www.disgenet.org/browser/0/1/0/C0342907
